Organism: Danio rerio
Source: Gene Ontology annotations
Aspect: molecular function
Evidence codes: IEA electronic annotation

Genes annotated directly (1):
- reln (reelin): enables, IEA

Further genes annotated to more specific terms (5):
apoba, apobb.1, apobb.2, apoeb, lrpap1

GO term: lipoprotein particle receptor binding
Binding to a lipoprotein particle receptor.
Identifier: GO:0070325
Parent terms: is a signaling receptor binding
Child terms with annotated genes: low-density lipoprotein particle receptor binding (5)
